Set: LDHAL6A
Species: Homo sapiens
Database: Harmonizome dataset Pathway Commons Protein-Protein Interactions
Description: lactate dehydrogenase A-like 6A.  (NCBI Entrez Gene Database, 160287)
Link: http://www.ncbi.nlm.nih.gov/gene/160287
Set type: interacting protein
Association: protein-protein associations from low-throughput or high-throughput protein-protein interaction data
Measurement: association by data aggregation

Genes (331):
NUP107, FLNA, NTPCR, ACSL5, EIF5A, DDAH1, PYCR1, CPLX1, RPS7, RPL11, SYN2, LDHA, PSMB7, PRKDC, MTHFD2, VDAC1, CKB, THOC1, EEF2, ANXA2, EIF3L, PEA15, HNRNPH3, ENO3, HSPA8,
LRRK2, TUBA1B, NAT1, TUBB3, SH3BGRL2, GSTM1, TUBB8, QDPR, SKP1, TRAP1, DIS3, PSMD5, MAGED2, FLG2, ALB, TUBG1, RPS3, IQCB1, DSG1, PKM, HADHB, SQOR, DNM1, PTGS2, POLD1,
MCM3, LOX, XPOT, CRISPLD2, NAP1L1, RPS8, ACTB, DYNC1H1, TUBA1A, SGPL1, COQ8A, NUP188, PSMD6, CALM1, GPC4, MSH2, MOGS, RPL14, CYFIP2, GDI1, SLFN5, OXCT1, H2AC19, CNP, RAB35,
ALDH8A1, PSMD2, TOR1AIP1, HTT, KHSRP, ELAVL1, EMD, RPL23, EEF1A1, RACK1, MYO1D, DSP, CKAP5, DPM3, ACTA1, EEF1D, SLC25A5, HADHA, IGHA1, RPL24, MYO1C, EFTUD2, TUBB2A, TUBA4A, TUBA1C,
LTN1, PCP4, SLC5A3, HSPB1, VPS4A, GDI2, LDHB, PSMB5, PCNA, HSP90AA1, TRIM21, DDB1, LRRC47, PFDN2, MYH9, SFXN1, CDIPT, RAB3C, CEP290, EXOC1, PGK1, MYL1, KPNB1, TWF2, PGAM1,
ECH1, RPS16, HK1, FARSA, ACTR1B, SPATA24, RPL10A, FAR1, MDH1, YBX1, GAPDH, RPS11, FLNC, CLTC, SLC25A1, CKM, ALDOA, AP1G2, RPS19, IGHG1, RPL12, PSMA5, MSR1, CALU, ATP6V1G2,
COX6C, YME1L1, RPS4Y1, RPL13, MAPRE1, GRB10, HSPA5, TUBB, PSMB3, COPE, TUBB4B, FH, EXOC4, SMN2, RPLP0, NUP160, PSMA2, PSMB1, STIP1, AIFM1, DCD, GEMIN2, RPS3A, PSMA1, DDX3X,
HELLS, KIF2A, MRPL16, CYFIP1, TPI1, STXBP1, RO60, PGD, ATP1A1, AP3B1, PSMA4, HNRNPA2B1, PHB2, ABCE1, RCN2, YWHAB, DHX16, RPL19, ANKAR, TUFM, WASF1, NUDT3, PHB1, SSR4, MYO1B,
PSMA3, DRC4, COPG2, RPS14, PSMA7, SENP3, CAMK2G, SVOPL, ITGA11, HRNR, MYL6, HACD3, HNRNPR, NUCLEOLIN, HBA2, GTF2I, UBE2V1, RRBP1, PAFAH1B1, HSPA6, UBE3C, RAB14, RPS27, PTPN11, LAS1L,
IQGAP3, CCT6A, DYNLL1, SMAP1, GNAI1, ATP5F1A, UCHL1, BPNT1, PYGB, DTD1, RPL3, SF3B2, VAMP2, FBXO2, ENO1, ATP5PO, HIRIP3, DDX5, CDK2, RBM39, DNAJA1, FSCN1, LPCAT2, SLC25A6, PSMB6,
YWHAE, RPS23, HNRNPF, SAMHD1, NDUFB4, PPP3R1, SPTLC1, AFG3L2, MAP1B, ASPH, CALML5, TP53, GEMIN4, THBS1, UBC, NUP133, CAB39, SEC16A, CCT5, ACLY, BOLA2, WASF2, AP2M1, CALCOCO2, IGKC,
RPS20, UBE2K, PFKP, RNH1, PGM3, NCLN, MSH5, SLC25A22, WDR5, CALB1, ACTG1, PCP4L1, GUK1, MAG, PRPF6, CHCHD2, PSMB2, PSMC6, DPYSL2, RPL23A, MDH2, CKMT1A, SF3B3, CNTNAP2, BCAP31,
SLC25A3, H2BC3, RPS2, PTCD3, RPS15A, HSPA9, RPS5, MMS19, ERC2, SLC25A11, TUBA4B, LBR, CCT3, CCT8, RAB1A, DIAPH1, NDUFS3, PRDX1, IPO5, SLC25A4, UBE3B, ATP2A2, FYCO1, EEF1G, ANGPT2,
SERPINH1, PSMA6, PEBP1, TUBB6, NOMO2, NEFM
